Organism: Homo sapiens
Source: Enrichr library Rummagene signatures
Set type: gene sets mined from supplementary tables of open-access papers
Resource: https://rummagene.com/

Labelled down (115):
TMEM138, USF1, COMMD9, SLC38A12, SLC30A1, CRISPLD2, R3HCC1, EXOSC6, CKLF, CNPY2, PLAUR, FADD, TAX1BP3, SAMD4B, BRF2, TEX264, GPX3, AIMP2, F8A1, PAGR1, COA3, CPA4, PCDHB2, PSMB5, HOMER3,
FLAD1, POLR2C, MED22, DNPEP, SLC2A8, RNASEK, RNH1, E2F2, MRPL49, FAAH, F8A2, WDR55, CCDC97, CD2BP2, MFSD12, ZNF511, PRR5, ADRM1, PRADC1, BRMS1, KEAP1, DNLZ, CDC42EP1, ZNF593, CYB5R1,
USP5, HRAS, ARPC4, EIF4E2, RPS6KB2, AAR2, RNF121, GAD1, LAGE3, MRPL27, RCE1, ATF5, INTS5, DMAC2, MRPL17, MGST2, WDR83OS, LAMTOR1, TMEM222, DPP3, ENSA, MUL1, OASL, GATD1, ATOX1,
APP, UCKL1, NDUFB2, SRPRA, TMEM127, TMX2, ALDH16A1, DMAP1, SFXN4, AP2M1, STX5, UQCRQ, ZSWIM1, FOXRED2, GGCX, ID3, ZDHHC3, SLC10A3, ABCB9, COMMD4, PSEN2, PSMD8, NOL6, GSTP1, PKM,
DUSP23, TMED9, TCTA, DUS3L, SLC35C1, TUBA4A, SPHK1, BLOC1S4, F8A3, POLE4, PRDX4, SLC35F6, MEA1, IRF3, ARHGDIA

Gene list: PMC3806867-pone.0077232.s004.xlsx-VENNTURE Gene List DOWN-2
Study: PMC3806867
